Relations of Homo sapiens ATG14 in curated interaction databases, through Pathway Commons

ATG14 interacts with ATG101 (BioGRID) [PMID 30081750, 34502089]; ATG13 (BioGRID) [PMID 27046250]; BECN1 (IntAct/DIP/BioGRID) [PMID 18843052, 19050071, 19270693, 19270696, 19372752, 20562859 and 42 more]; BECN2 (IntAct/BioGRID) [PMID 23954414, 28218432]; CALCB (BioGRID) [PMID 33961781]; CALCOCO2 (BioGRID) [PMID 30853401]; CAPZB (BioGRID) [PMID 35271311]; CCDC136 (BioGRID) [PMID 33961781]; CETN2 (IntAct/BioGRID) [PMID 28514442, 33961781]; CHAF1A (BioGRID) [PMID 18843052]; DACT1 (BioGRID) [PMID 24980960]; DIRAS3 (BioGRID) [PMID 24879154]; DVL2 (BioGRID) [PMID 25825496]; ELAVL1 (BioGRID) [PMID 19322201]; EXOC1 (BioGRID) [PMID 21241894]; EXOC2 (BioGRID) [PMID 21241894]; EXOC8 (BioGRID) [PMID 21241894]; FSD2 (IntAct/BioGRID) [PMID 32296183]; GJA1 (BioGRID) [PMID 24705551]; IRGM (BioGRID) [PMID 25891078]; LAMP2 (BioGRID) [PMID 30584088]; LRRC58 (IntAct/BioGRID) [PMID 28514442, 33961781]; MACO1 (BioGRID) [PMID 33961781]; MAP1LC3A (BioGRID) [PMID 28069524]; MAP4K4 (IntAct/BioGRID) [PMID 28514442].
ATG14 interacts with MCM10 (BioGRID) [PMID 33961781]; MDN1 (BioGRID) [PMID 33961781]; MINK1 (BioGRID) [PMID 33961781]; MIS18A (IntAct/BioGRID) [PMID 32296183]; MTFR1 (IntAct/BioGRID) [PMID 28514442]; MTFR2 (BioGRID) [PMID 33961781]; NLRX1 (BioGRID) [PMID 30488027]; NR3C1 (BioGRID) [PMID 31182584]; NRBF2 (IntAct/BioGRID) [PMID 20562859, 24785657, 24849286, 25086043, 26186194, 28059666 and 4 more]; OPTN (BioGRID) [PMID 31723608]; PCBD1 (IntAct) [PMID 20195357]; PCM1 (IntAct/BioGRID) [PMID 28514442, 33961781]; PDLIM5 (IntAct/BioGRID) [PMID 28514442]; PGK1 (BioGRID) [PMID 28238651]; PIK3C3 (IntAct/DIP/BioGRID) [PMID 18843052, 19050071, 19270696, 20562859, 22493499, 23262492 and 25 more]; PIK3CG (DIP) [PMID 19050071]; PIK3R4 (IntAct/DIP/BioGRID) [PMID 19050071, 19270696, 20562859, 22493499, 23262492, 24166503 and 10 more]; PIP5K1C (BioGRID) [PMID 27621469]; PSME4 (BioGRID) [PMID 35271311]; RAB39A (IntAct) [PMID 24349490]; RACK1 (BioGRID) [PMID 24166503, 26549445]; RAD50 (IntAct/BioGRID) [PMID 28514442, 33961781]; RALB (BioGRID) [PMID 21241894]; RB1CC1 (BioGRID) [PMID 28059666]; RET (BioGRID) [PMID 28514442, 33961781].
ATG14 interacts with RNF2 (BioGRID) [PMID 24980959]; RUBCN (BioGRID) [PMID 19270693]; SETDB1 (BioGRID) [PMID 33961781]; SNAP29 (BioGRID) [PMID 25686604, 30584088]; SNAPIN (BioGRID) [PMID 22797916]; SNX18 (BioGRID) [PMID 23878278]; STX17 (BioGRID) [PMID 25686604, 30584088, 31671609]; STYK1 (BioGRID) [PMID 31696776]; TP63 (DIP) [PMID 19050071]; ULK1 (BioGRID) [PMID 27046250, 27938392, 28059666, 28069524]; ULK2 (BioGRID) [PMID 27046250]; USP11 (BioGRID) [PMID 34600886]; USP18 (BioGRID) [PMID 25906440]; UVRAG (DIP) [PMID 19050071]; VAMP8 (BioGRID) [PMID 30584088]; VCP (BioGRID) [PMID 35842429]; WDFY1 (BioGRID) [PMID 33961781]; WIPI1 (BioGRID) [PMID 33499712].
ATG14 is affected by manganese(2+) (IntAct) [PMID 14681455, 16467569].
ATG14 is in a complex with ATG13 (CORUM) [PMID 27046250]; BECN1 (IntAct) [PMID 14681455, 16467569]; PIK3C3 (IntAct/CORUM) [PMID 14681455, 16467569, 27046250]; PIK3R4 (IntAct) [PMID 14681455, 16467569]; ULK1 (CORUM) [PMID 27046250].